Organism: Mus musculus
Source: MSigDB 2026.2.Mm, GO biological process

Members (38):
- Lhx6 (LIM homeobox protein 6)
- Dclk2 (doublecortin-like kinase 2)
- Rac1 (Rac family small GTPase 1)
- Tfap2a (transcription factor AP-2, alpha)
- Zmiz1 (zinc finger, MIZ-type containing 1)
- Rac3 (Rac family small GTPase 3)
- Uqcrq (ubiquinol-cytochrome c reductase, complex III subunit VII)
- Adat3 (adenosine deaminase, tRNA-specific 3)
- Slc4a10 (solute carrier family 4, sodium bicarbonate cotransporter-like, member 10)
- Fgfr2 (fibroblast growth factor receptor 2)
- Arx (aristaless related homeobox)
- Sema3a (sema domain, immunoglobulin domain (Ig), short basic domain, secreted, (semaphorin) 3A)
- Atp7a (ATPase, copper transporting, alpha polypeptide)
- Sox1 (SRY (sex determining region Y)-box 1)
- Nrp1 (neuropilin 1)
- Drd2 (dopamine receptor D2)
- Fgf8 (fibroblast growth factor 8)
- Cntn2 (contactin 2)
- Disc1 (disrupted in schizophrenia 1)
- Plxna3 (plexin A3)
- Dcx (doublecortin)
- Adat2 (adenosine deaminase, tRNA-specific 2)
- Lhx8 (LIM homeobox protein 8)
- Sema3e (sema domain, immunoglobulin domain (Ig), short basic domain, secreted, (semaphorin) 3E)
- Ubb (ubiquitin B)
- Drd1 (dopamine receptor D1)
- Ogdh (oxoglutarate (alpha-ketoglutarate) dehydrogenase (lipoamide))
- Atg7 (autophagy related 7)
- Foxg1 (forkhead box G1)
- Gbx2 (gastrulation brain homeobox 2)
- Nhlh2 (nescient helix loop helix 2)
- Gnaq (guanine nucleotide binding protein, alpha q polypeptide)
- Fezf2 (Fez family zinc finger 2)
- Nrp2 (neuropilin 2)
- Plxna1 (plexin A1)
- Ndnf (neuron-derived neurotrophic factor)
- Scyl2 (SCY1-like 2 (S. cerevisiae))
- Rapgef2 (Rap guanine nucleotide exchange factor (GEF) 2)

Gene list: GOBP_FOREBRAIN_NEURON_DEVELOPMENT
forebrain neuron development
Exact source: GO:0021884
